Organism: Homo sapiens
Source: miRecords validated targets

Validated targets (3):
- TP63 (tumor protein p63): PMID 19342891
- BMI1 (BMI1 proto-oncogene, polycomb ring finger): PMID 21062975
- CCND2 (cyclin D2): PMID 18930031

microRNA: hsa-miR-302b
